# Familial Hemiplegic Migraine

Organism: Homo sapiens
Source: DisGeNET, all sources
Class: Disease or Syndrome

Score 0.1 to 0.3 (3):
- ATP1A2 (ATPase Na+/K+ transporting subunit alpha 2)
- CACNA1A (calcium voltage-gated channel subunit alpha1 A)
- SCN1A (sodium voltage-gated channel alpha subunit 1)

Score below 0.1, mostly text-mined (21):
MGR6, NOTCH3, CALCA, PRRT2, ATP1A4, CACNA1C, COL4A1, COL4A2, IL1A, IL1B, IL1RN, P2RX3, P2RX7, PMM2, SLC2A1, TGFBI, TNF, SLC4A4, PANX1, PNKD, CSAD

UMLS: C0338484
